GO term: response to molecule of bacterial origin
Species: Gallus gallus
Database: Gene Ontology annotations
Description: Any process that results in a change in state or activity of an organism (in terms of movement, secretion, enzyme production, gene expression, etc.) as a result of a stimulus by molecules of bacterial origin such as peptides derived from bacterial flagellin.
Identifier: GO:0002237
Synonyms: response to bacteria associated molecule; response to bacterial associated molecule; response to bacterium associated molecule
Parent terms: is a response to external biotic stimulus; part of response to bacterium
Child terms with annotated genes: detection of molecule of bacterial origin (11); response to bacterial lipoprotein (10); response to peptidoglycan (2); response to lipopolysaccharide (83); response to lipoteichoic acid (1); cellular response to molecule of bacterial origin (60)
Aspect: biological process
Evidence codes: IEA electronic annotation

Genes annotated directly (2):
- TNFAIP3 (TNF alpha induced protein 3): involved in, IEA
- IL10 (interleukin 10): involved in, IEA

Further genes annotated to more specific terms (95):
A0A8V0X7S8 A0A8V0ZNN7 A0A8V0ZZW0 A0A8V1A5B4 ABCA1 ACOD1 ACOD1L ADAM17 ADAM9 AHR1A AKAP8 ANKRD1 ARID5A BIRC8 C1orf106 CACTIN CASP7 CD14 CD163L CD180 CD200 CD36 CDC73 CEBPB CHMP5
CTR9 CXCL13 CXCL13L3 DAB2IP E2F1 EXFABP FBXO3 FER FOXP1 GCH1 GFI1 HMGB2 HNRNPA0 IL12A IL18 IL1B IL8L1 IL8L2 IRAK2 IRF5 JAK2 LOC121113258 LOC419276 LY96 MAPK14
MAPKAPK2 MAPKAPK3 MT4 NFKB1 NFKBIB NFKBIZ NOCT NOS1 NOS2 NQO1 NR1D1 NR1H3 NR4A1 PAF1 PCASP1 PDCD4 PPM1E PTAFR RAC1 RARA RELA RPS6KA3 S100A14 SBNO2 SCARB1
SCARI94 SHPK SMAD6 SRR STAP1 TAB2 TF TIRAP TLR16 TLR17 TLR2B TLR4 TNFRSF11A TNIP1 TNIP2 TNIP3 TRAF6 TRIB1 VIM ZC3H12A
